Organism: Homo sapiens
Source: Harmonizome dataset CCLE Cell Line Gene Expression Profiles
Set type: cell line
Association: gene-cell line associations by differential expression of gene across cell lines
Measurement: gene expression by microarray

High expression (234):
CCL13, WNT7A, BRPF1, IRAK2, C15orf32, TATDN2, MTMR14, SEC13, MKRN2, THUMPD3, POLM, ARPC4, EMC3, FANCD2, BRK1, TAMM41, JAGN1, RPUSD3, ARHGDIA, RAF1, E2F3, PSME3, TNIP1, CSF3, BIK,
TNFAIP1, TSSC4, SETD5, CSF2, RASGRF1, NAGK, RNASE7, GPS1, REXO1, C1orf74, STAP2, NRAP, NUP188, SPOUT1, CLTB, IKBKE, URM1, SAP30BP, CDC34, VHL, TBC1D29P, OGG1, ZNF207, HRAS, SLC22A1,
PCDHGB6, FAT3, VGLL4, RGSL1, RHOF, RAB35, TEX261, C12orf43, TSEN2, LOC100506403, GSDMC, CSN3, NLE1, TEPSIN, TUBA8, ZC3H12A, ZP4, SPRR2A, R3HCC1, IL1B, C22orf42, LOC340017, TADA3, MOB2, UBE2F,
HRH1, LAMC2, IL23A, DDA1, IL17RC, ATG7, KLC2, ZNHIT3, BTBD6, MED19, LOC145783, OR2H2, ESX1, SERINC2, KLC3, TGM2, PSMD13, LHFPL4, KCNJ15, TMPRSS11D, ESS2, ARHGEF19, EFTUD2, HBEGF, EHD1,
HDAC11, APOBEC3F, SERPINB8, SPRR2C, C1QTNF1, MED27, PANX1, FAM185A, ASPHD2, VMA12, PROSER2, SLC27A4, LRRC59, NUP85, PICSAR, TRAF4, CXCL6, COA3, LYPLA2, LINC00305, MCRIP1, PLAUR, EXT2, XDH, GYS2,
IL36G, IL37, SLC37A2, GOSR2, LINC00852, BORCS8, RASIP1, FREM3, SP2, LINC00612, FTSJ1, TCTN2, TMEM132A, CDC42EP2, GTF3C5, ZDHHC13, TMSB4Y, PMCHL2, CPLANE2, GJB3, AMOTL1, TOP3B, ACOT7, GJB5, GPR161,
AURKAIP1, LOC401052, RCAN3, TINAGL1, LRWD1, HAUS7, SURF2, KLHL21, GSX2, ITGB4, RPL3L, LINC00525, SLC8B1, TAS2R7, PRSS54, COL27A1, THBD, UCHL3, IL1A, HCAR1, NME1, IL32, TACO1, NMT1, MRPL58,
LOC100128374, KBTBD4, BID, CPSF4, GHRLOS, LINC00460, OTUB2, POP7, C11orf68, LOC151484, RCE1, ADPRS, CHMP6, CEP131, SERPINB2, MRPL38, PHACTR3, ADRB2, SLC25A51, NXT1, DOHH, TEAD4, FOSL1, NEDD4L, CNGA3,
RTCB, EDF1, OTUB1, MRPL12, DYNC2I2, COPS6, MMP1, CHAF1B, MYO19, TUBA4B, MED17, VGLL2, SNRPB, LINC00051, TTLL9, SEMA7A, CDKAL1, POLR2E, SNX11, FGF4, EXOC7, A4GALT, PAFAH1B3, RNASEH2C, LOC100130100,
YRDC, NOL6, ARL6IP4, PANK2, C2orf80, ADH5, PML, RTTN, RIPK4

Low expression (250):
DCAF12L1 LOC100289230 EFCC1 DHFR2 KLHL26 POLR2B CLC KCNAB3 SHOC2 BRWD1 PREPL PPM1B MS4A15 RRM2B LOC100131564 SLC25A31 VPS36 MBIP ACAP2 PDP2 MMUT BRD7P3 LCA5L TRAV13-2 UBR2
DNAI3 RBBP8 SSR1 FDCSP PPP1R3E CENPC SPIDR RPL32P3 APOC1P1 FBXL4 JAML ITFG1 GLT1D1 PJA2 ADAD1 HCG27 UVSSA TRUB1 BICRAL ACADSB ATF2 HAPSTR1 NHLRC3 AKAP10 SNORA72
GET1 LRRC17 TIGD7 ANKRD17 POLR1HASP WBP2NL ZNF70 CSAD OARD1 FSCN3 IGFL2 TUG1 CFAP61 PWRN1 NCOA1 SLF2 ZFC3H1 RNF168 MMP13 MAGEB6 AFG1L LOC401320 OPA1 TRAV8-3 PRP4K
NUDT17 S100G TSSK4 AASDH MAGEC3 ZNF75A XRN1 EIF4A2 KCNB2 PTGR2 COLQ LINC00597 NRIP2 CLDN6 EIF2AK3 ZMYND11 VPS13C ASB17 XPOT KIF26B CRYM GSE1 ANKRD46 GAL3ST1 ATAD3C
CHRM2 PSMA3-AS1 MDM4 SMG1 MBL2 PDXDC1 KLHDC7B TYSND1 ATR FLJ39080 BRINP2 LINC00901 LRRTM4 GOLM2 LOC100506530 CASP8AP2 USP45 SLC35A1 OR2J3 TLK1 LINC00309 DAB1 PCMTD1 IGIP TERF2IP
GAN THAP6 ZNF597 DZIP3 IBTK PRDX3 SACM1L INTS6 PIKFYVE BTAF1 IDH1-AS1 LRRK2 KLHL28 KRTAP2-1 LOC400794 USO1 TRPV1 CCR6 ACSL6 LOC286149 TNFSF4 BBS2 AKAP19 RAD21-AS1 CES2
KIR2DL1 TSNAX ZNF789 PPARA ANKLE1 SENP6 PRAME CMTR2 WNT10B RNF103 MYSM1 UFL1 FPGT NCK1 CLDN16 CHD9 MIA3 MBLAC2 FLG RB1 NYAP1 OCIAD1 ZNF148 OPRPN FYTTD1
EIF3A ZC3H7A C6orf62 PGR KCTD20 ZNF397 COG6 ARL6IP1 THBS3 UFM1 SLC35B3 ASMTL ACBD3 TNRC6A MCCC1 ZNF621 TBCCD1 SND1-IT1 IFT80 SLC19A3 DNAJB9 LOC100505774 AMPD1 EPCIP-AS1 DMXL1
TBCK ZNF34 ERCC4 ZHX1 NPY5R MARF1 ZFX CLYBL PDCD4 KCTD18 RAB11FIP2 OGN NKTR FHL5 FLJ38717 SLC30A6 GRIN3A PARN INSYN1 MIGA1 AEBP2 RSRP1 KHDC4 SERPINB10 NEUROD2
LARGE2 ATXN8OS IL22RA2 ERVK13-1 TM9SF3 PWWP2A C5orf58 SLC30A9 SLC33A1 FGD5-AS1 HESX1 SLC30A5 LINC00494 PPP4R3B RANBP9 RIMOC1 PNISR LOC653739 ATP11B CPB1 WAC GLCCI1 DKFZp434L192 KIF17 IL2

Gene set: 5637
